Gene set: GTP cyclohydrolase I deficiency
Species: Homo sapiens
Database: Enrichr library Rare Diseases AutoRIF Gene Lists
Set type: genes associated with a disease
Resource: https://amp.pharm.mssm.edu/geneshot/

Genes (12):
C2, CCS, CIT, GCH1, HPD, KIT, KLF4, MYC, NOS1, PRKN, SOX2, TYR
